microRNA set: SDHA
Species: Homo sapiens
Database: miEAA, miRTarBase mature

microRNAs (5):
- hsa-miR-17-5p
- hsa-miR-760
- hsa-miR-106a-5p
- hsa-miR-222-3p
- hsa-miR-31-3p
